# TG(20:0/20:2n6/20:3n6)

Organism: Homo sapiens
Source: Harmonizome dataset HMDB Metabolites of Enzymes
Set type: metabolite
Association: protein-metabolite associations by manual literature curation
Measurement: association by literature curation

Genes (34):
APOA1, APOA4, APOA5, APOB, APOC3, APOE, CD36, CEL, CES1, CETP, CPT1A, CPT1B, CPT2, DGAT1, DGAT2, LIPA, LIPC, LIPE, LIPF, LIPG, LPL, MGLL, MOGAT1, MOGAT2, MOGAT3,
MTTP, P4HB, PLB1, PNLIP, PNLIPRP1, PNLIPRP2, PNPLA3, PNPLA4, SLC27A1

Link: http://www.hmdb.ca/metabolites/HMDB45933
